Inattention
Homo sapiens, Harmonizome dataset DisGeNET Gene-Phenotype Associations

Link: https://www.disgenet.org/browser/0/1/0/C0424101
Set type: phenotype
Association: gene-phenotype associations curated from genetic association studies
Measurement: genetic association by data aggregation from genome-wide association and other genetic association studies

Genes (63):
- ADRA2A (adrenoceptor alpha 2A)
- ARSD (arylsulfatase D)
- ATXN7 (ataxin 7)
- BAIAP2 (BAR/IMD domain containing adaptor protein 2)
- BCL2L10 (BCL2 like 10)
- BDNF (brain derived neurotrophic factor)
- CADM2 (cell adhesion molecule 2)
- CCHCR1 (coiled-coil alpha-helical rod protein 1)
- CCRL2 (C-C motif chemokine receptor like 2)
- CGAS (cyclic GMP-AMP synthase)
- CHPT1 (choline phosphotransferase 1)
- CHRFAM7A (CHRNA7 (exons 5-10) and FAM7A (exons A-E) fusion)
- CHRNA4 (cholinergic receptor nicotinic alpha 4 subunit)
- COA7 (cytochrome c oxidase assembly factor 7)
- COMT (catechol-O-methyltransferase)
- DDOST (dolichyl-diphosphooligosaccharide--protein glycosyltransferase non-catalytic subunit)
- DHDDS (dehydrodolichyl diphosphate synthase subunit)
- DRD1 (dopamine receptor D1)
- DRD2 (dopamine receptor D2)
- DRD4 (dopamine receptor D4)
- DRD5 (dopamine receptor D5)
- EIF2AK1 (eukaryotic translation initiation factor 2 alpha kinase 1)
- ELK3 (ETS transcription factor ELK3)
- ENO2 (enolase 2)
- EPHB1 (EPH receptor B1)
- FMR1 (fragile X messenger ribonucleoprotein 1)
- GNPDA2 (glucosamine-6-phosphate deaminase 2)
- GPR139 (G protein-coupled receptor 139)
- GPRC5B (G protein-coupled receptor class C group 5 member B)
- GRIN2B (glutamate ionotropic receptor NMDA type subunit 2B)
- GSTP1 (glutathione S-transferase pi 1)
- GSTT1 (glutathione S-transferase theta 1)
- HTR1B (5-hydroxytryptamine receptor 1B)
- HTR2A (5-hydroxytryptamine receptor 2A)
- IARS1 (isoleucyl-tRNA synthetase 1)
- IL13 (interleukin 13)
- IL6 (interleukin 6)
- INTS8 (integrator complex subunit 8)
- LEP (leptin)
- LGI1 (leucine rich glioma inactivated 1)
- LXN (latexin)
- MAOA (monoamine oxidase A)
- MAP2K5 (mitogen-activated protein kinase kinase 5)
- MCF2L (MCF.2 cell line derived transforming sequence like)
- NR4A2 (nuclear receptor subfamily 4 group A member 2)
- NTRK3 (neurotrophic receptor tyrosine kinase 3)
- NUDT3 (nudix hydrolase 3)
- OSR1 (odd-skipped related transcription factor 1)
- PHEX (phosphate regulating endopeptidase X-linked)
- SLC17A5 (solute carrier family 17 member 5)
- SLC6A1 (solute carrier family 6 member 1)
- SLC6A2 (solute carrier family 6 member 2)
- SLC6A3 (solute carrier family 6 member 3)
- SLC9A9 (solute carrier family 9 member A9)
- SMS (spermine synthase)
- SNAP25 (synaptosome associated protein 25)
- STS (steroid sulfatase)
- SYT1 (synaptotagmin 1)
- TH (tyrosine hydroxylase)
- THRSP (thyroid hormone responsive)
- TNF (tumor necrosis factor)
- TWIST1 (twist family bHLH transcription factor 1)
- UBR4 (ubiquitin protein ligase E3 component n-recognin 4)
